Organism: Homo sapiens
Source: Harmonizome dataset PFOCR Pathway Figure Associations 2024
Set type: pathway
Association: protein-pathway associations extracted from figures in published literature
Measurement: association by literature curation

Genes (16):
- FOXP3 (forkhead box P3)
- MTOR (mechanistic target of rapamycin kinase)
- NLRP3 (NLR family pyrin domain containing 3)
- STAT1 (signal transducer and activator of transcription 1)
- STAT3 (signal transducer and activator of transcription 3)
- STAT6 (signal transducer and activator of transcription 6)
- TRAF6 (TNF receptor associated factor 6)
- TRPC1 (transient receptor potential cation channel subfamily C member 1)
- TRPC3 (transient receptor potential cation channel subfamily C member 3)
- TRPC6 (transient receptor potential cation channel subfamily C member 6)
- TRPM2 (transient receptor potential cation channel subfamily M member 2)
- TRPM4 (transient receptor potential cation channel subfamily M member 4)
- TRPM5 (transient receptor potential cation channel subfamily M member 5)
- TRPM7 (transient receptor potential cation channel subfamily M member 7)
- TRPV1 (transient receptor potential cation channel subfamily V member 1)
- TRPV4 (transient receptor potential cation channel subfamily V member 4)

Gene list: PMC10932085__F1
TRPs modulate inflammation in immune cells (Pathway Figure Optical Character Recognition, )
Study: PMC10932085
Link: https://pfocr.wikipathways.org/figures/PMC10932085__F1.html
